Organism: Caenorhabditis elegans
Source: WormEnrichr library GO Biological Process 2018
Set type: genes annotated to a Gene Ontology biological process

Genes (9):
nol-6, dkf-1, octr-1, hlh-30, egl-30, atf-7, zip-2, fat-3, plc-1

Gene set: regulation of innate immune response (GO:0045088)
